Pathway: Reelin signaling pathway
Species: Mus musculus
Database: Rat Genome Database Pathway Ontology annotations
Description: The reelin signaling pathway regulates neuronal positioning and may also play a role in synaptic plasticity. The reelin gene appears to be downregulated in schizophrenic brains but the link between the reelin pathway and the disease remains to be established.
Identifier: PW:0000388
Parent terms: is a signaling pathway pertinent to the brain and nervous system; is a glycoprotein signaling pathway
Child terms with annotated genes: altered Reelin signaling pathway (11)
Evidence codes: ISO sequence orthology; TAS traceable author statement

Genes annotated directly (15):
- Itga3 (integrin alpha 3): TAS PMID:15583703; ISO from PID
- Pafah1b3 (platelet-activating factor acetylhydrolase, isoform 1b, subunit 3): TAS PMID:17330141
- Gria1 (glutamate receptor, ionotropic, AMPA1 (alpha 1)): ISO PMID:18237558
- Dab1 (disabled 1): TAS PMID:16266828; ISO from PID
- Itgb1 (integrin beta 1 (fibronectin receptor beta)): TAS PMID:15583703; ISO from PID
- Fyn (Fyn proto-oncogene, Src family tyrosine kinase): TAS PMID:12778121; ISO from PID
- Reln (reelin): TAS PMID:12670697; ISO from PID
- Pafah1b1 (platelet-activating factor acetylhydrolase, isoform 1b, subunit 1): TAS PMID:17330141
- Src (src proto-oncogene, non-receptor tyrosine kinase): ISO PMID:18237558
- Grin2b (glutamate receptor, ionotropic, NMDA2B (epsilon 2)): ISO from PID; ISO PMID:18237558
- Pik3r1 (phosphoinositide-3-kinase regulatory subunit 1): TAS PMID:17167084; ISO from PID
- Lrp8 (low density lipoprotein receptor-related protein 8, apolipoprotein e receptor): ISO from PID; ISO PMID:19846452
- Vldlr (very low density lipoprotein receptor): TAS PMID:12764038; ISO from PID
- Grin2a (glutamate receptor, ionotropic, NMDA2A (epsilon 1)): ISO from PID; ISO PMID:18237558
- Pafah1b2 (platelet-activating factor acetylhydrolase, isoform 1b, subunit 2): TAS PMID:17330141

Genes annotated directly: ISO from PID (17):
Akt1, Lrpap1, Pik3ca, Map2k7, Arhgef2, Map1b, Cdk5, Cbl, Nck2, Map3k11, Rapgef1, Mapt, Mapk8, Gsk3b, Rap1a, Crkl, Cdk5r1
